# synaptic transmission, glutamatergic

Organism: Homo sapiens
Source: Harmonizome dataset GO Biological Process Annotations 2025
Set type: biological process
Association: gene-biological process associations from curated gene annotations
Measurement: association by literature curation

The process of communication from a neuron to another neuron across a synapse using the neurotransmitter glutamate. (Gene Ontology, GO_0035249)

Genes (27):
- GRIN2A (glutamate ionotropic receptor NMDA type subunit 2A)
- SLC1A4 (solute carrier family 1 member 4)
- GRIA3 (glutamate ionotropic receptor AMPA type subunit 3)
- UNC13A (unc-13 homolog A)
- GRIA4 (glutamate ionotropic receptor AMPA type subunit 4)
- GRIK1 (glutamate ionotropic receptor kainate type subunit 1)
- NAPB (NSF attachment protein beta)
- SLC17A8 (solute carrier family 17 member 8)
- GRIN2C (glutamate ionotropic receptor NMDA type subunit 2C)
- CNIH3 (cornichon family AMPA receptor auxiliary protein 3)
- GRID2 (glutamate ionotropic receptor delta type subunit 2)
- UNC13C (unc-13 homolog C)
- GRIA2 (glutamate ionotropic receptor AMPA type subunit 2)
- GRIK4 (glutamate ionotropic receptor kainate type subunit 4)
- UNC13B (unc-13 homolog B)
- SLC17A7 (solute carrier family 17 member 7)
- GRIA1 (glutamate ionotropic receptor AMPA type subunit 1)
- GRIN3B (glutamate ionotropic receptor NMDA type subunit 3B)
- NAPSA (napsin A aspartic peptidase)
- CNIH2 (cornichon family AMPA receptor auxiliary protein 2)
- GRIN3A (glutamate ionotropic receptor NMDA type subunit 3A)
- GRIK3 (glutamate ionotropic receptor kainate type subunit 3)
- GRIN2D (glutamate ionotropic receptor NMDA type subunit 2D)
- GRID1 (glutamate ionotropic receptor delta type subunit 1)
- SLC17A6 (solute carrier family 17 member 6)
- GRIN2B (glutamate ionotropic receptor NMDA type subunit 2B)
- GRIK5 (glutamate ionotropic receptor kainate type subunit 5)

Link: http://amigo.geneontology.org/amigo/term/GO:0035249
